Structure: AS10
Species: Caenorhabditis elegans
Database: Alliance of Genome Resources curated wild-type expression
Description: Ventral cord motor neuron, innervates dorsal muscles, no ventral counterpart
Identifier: WBbt:0003906
Parent terms: is a ventral cord neuron; is a AS neuron

Genes expressed here (30):
- ceh-39 (Homeobox protein ceh-39): (L4 larva Ce, in situ reporter) PMID:32814896
- unc-17 (Vesicular acetylcholine transporter unc-17): (Nematoda Life Stage, in situ reporter) PMID:26705699
- unc-55 (Nuclear hormone receptor unc-55): (Nematoda Life Stage, in situ reporter) PMID:23376536
- ceh-18 (Homeobox protein ceh-18;POU domain protein): (L4 larva Ce, in situ reporter) PMID:32814896
- ceh-100 (Homeobox domain-containing protein): (L4 larva Ce, expression assay) PMID:32814896
- nsy-7 (Transcription factor nsy-7): (L4 larva Ce, in situ reporter) PMID:32814896
- ceh-20 (Homeobox protein ceh-20): (L4 larva Ce, expression assay) PMID:32814896
- nmgp-1 (Neuronal Membrane GlycoProtein): (adult hermaphrodite Ce, in situ reporter) PMID:34816431
- ceh-48 (One cut domain family member): (L4 larva Ce, in situ reporter) PMID:32814896
- zag-1 (Zinc finger E-box-binding homeobox protein zag-1): (L4 larva Ce, in situ reporter) PMID:32814896
- ceh-88 (Homeobox domain-containing protein): (L4 larva Ce, in situ reporter) PMID:32814896
- ceh-74 (Homeobox domain-containing protein): (L4 larva Ce, in situ reporter) PMID:32814896
- ceh-21 (Homeobox protein ceh-21): (L4 larva Ce, in situ reporter) PMID:32814896
- ceh-44 (Homeobox protein cut-like ceh-44): (L4 larva Ce, expression assay) PMID:32814896
- cho-1 (High-affinity choline transporter 1): (Nematoda Life Stage, in situ reporter) PMID:26705699
- lin-41 (Protein lin-41): (Nematoda Life Stage, expression assay) PMID:35622497
- ceh-89 (Homeodomain-only protein): (L4 larva Ce, expression assay) PMID:32814896
- lin-39 (Homeobox protein lin-39): (Nematoda Life Stage, expression assay) PMID:31902393
- unc-4 (Homeobox protein unc-4): (L4 larva Ce, expression assay) PMID:32814896
- ceh-38 (Homeobox protein ceh-38;One cut domain family member): (L4 larva Ce, in situ reporter) PMID:32814896
- mab-5 (Homeobox protein mab-5): (Nematoda Life Stage, in situ reporter) PMID:35226663; (L4 larva Ce, in situ reporter) PMID:32814896
- unc-53 (Adapter protein unc-53;Calponin-homology (CH) domain-containing protein): (Nematoda Life Stage, in situ reporter) PMID:12091307
- ace-2 (Carboxylic ester hydrolase): (Nematoda Life Stage, in situ reporter) PMID:26705699
- ceh-82 (Homeobox domain-containing protein): (L4 larva Ce, in situ reporter) PMID:32814896
- unc-62 (Homeobox protein unc-62): (L4 larva Ce, in situ reporter) PMID:32814896
- ceh-58 (Homeobox domain-containing protein): (L4 larva Ce, expression assay) PMID:32814896
- unc-8 (Degenerin unc-8): (Nematoda Life Stage, in situ reporter) PMID:33378642
- zfh-2 (Zinc Finger and Homeobox;Zinc finger homeobox protein 4;Zinc finger protein): (L4 larva Ce, expression assay) PMID:32814896
- ceh-41 (Homeobox domain-containing protein): (L4 larva Ce, in situ reporter) PMID:32814896
- ceh-30 (Homeobox protein ceh-30): (L4 larva Ce, in situ reporter) PMID:32814896
